Organism: Mus musculus
Source: miEAA, miRTarBase mature

microRNAs (3):
mmu-miR-297a-5p, mmu-miR-17-5p, mmu-miR-30e-5p

microRNA set: Dio2
